WAY-349121
Homo sapiens, Probes & Drugs

Targets (6):
- ALDH1A1 (aldehyde dehydrogenase 1 family member A1): biochemical pActivity 4.7
- IMPA1 (inositol monophosphatase 1): biochemical pActivity 4.9
- NPC1 (NPC intracellular cholesterol transporter 1): biochemical pActivity 5.5
- RAB9A (RAB9A, member RAS oncogene family): biochemical pActivity 5.5
- SMN1 (survival of motor neuron 1, telomeric): biochemical pActivity 4.85
- TGR: biochemical pActivity 4.3
